Organism: Canis lupus familiaris
Source: Gene Ontology annotations
Aspect: biological process
Evidence codes: IBA biological aspect of ancestor; IEA electronic annotation

Genes annotated directly: involved in, IEA (19):
BCL3, CARD11, CHUK, CREBBP, DEFB124, EP300, IKBKB, IKBKG, IRAK1, IRAK2, MAP3K14, NFKBIA, NLRC3, NOD2, RIPK1, RIPK2, TAB1, TAB2, TLR7

Genes annotated directly: involved in, IBA; IEA (6):
- RELB (RELB proto-oncogene, NF-kB subunit)
- TLR9 (toll like receptor 9)
- TLR8 (toll like receptor 8)
- NFKB2 (nuclear factor kappa B subunit 2)
- REL (REL proto-oncogene, NF-kB subunit)
- RELA (RELA proto-oncogene, NF-kB subunit)

GO term: canonical NF-kappaB signal transduction
An intracellular signaling cassette characterized by the I-kappaB-kinase (IKK)-dependent activation of NF-kappaB, also known as the canonical NF-kappaB signaling cascade. The cascade begins with activation of a trimeric IKK complex (consisting of catalytic kinase subunits IKKalpha and/or IKKbeta, and the regulatory scaffold protein NEMO) and ends with the regulation of transcription of target genes by NF-kappaB. In a resting state, NF-kappaB dimers are bound to I-kappaB proteins, sequestering NF-kappaB in the cytoplasm. Phosphorylation of I-kappaB targets I-kappaB for ubiquitination and proteasomal degradation, thus releasing the NF-kappaB dimers, which can translocate to the nucleus to bind DNA and regulate transcription. The canonical NF-kappaB pathway is mainly stimulated by proinflammatory cytokines such as IL-1beta, tumor necrosis factor (TNF)-alpha, antigen ligands, and toll-like receptors (TLRs).
Identifier: GO:0007249
Synonyms: canonical NF-kappaB signaling cascade; I-kappaB kinase/NF-kappaB cascade; I-kappaB kinase/NF-kappaB signal transduction; I-kappaB kinase/NF-kappaB signaling
Parent terms: is a intracellular signaling cassette
